Organism: Homo sapiens
Source: MSigDB 2026.2.Hs, Human Phenotype Ontology

Members (13):
- PRKAG2 (protein kinase AMP-activated non-catalytic subunit gamma 2)
- MYH6 (myosin heavy chain 6)
- HGSNAT (heparan-alpha-glucosaminide N-acetyltransferase)
- TRIM63 (tripartite motif containing 63)
- SGSH (N-sulfoglucosamine sulfohydrolase)
- NAGLU (N-acetyl-alpha-glucosaminidase)
- GNS (glucosamine (N-acetyl)-6-sulfatase)
- MYL2 (myosin light chain 2)
- FHOD3 (formin homology 2 domain containing 3)
- MYOZ2 (myozenin 2)
- CAV3 (caveolin 3)
- KLHL24 (kelch like family member 24)
- MYH7 (myosin heavy chain 7)

Gene list: HP_ASYMMETRIC_SEPTAL_HYPERTROPHY
Asymmetric septal hypertrophy. Hypertrophic cardiomyopathy with an asymmetrical pattern of hypertrophy, with a predilection for the interventricular septum and myocyte disarray. [https://orcid.org/0000-0002-0736-9199, PMID:17916581]
Exact source: HP:0001670
